Organism: Homo sapiens
Source: ChIP-Atlas target genes
Method: ChIP-seq peaks within 5 kb of the transcription start site, averaged over public experiments; at most 1,000 genes are listed

Genes ranked by mean peak score (48):
- GTPBP6 (GTP binding protein 6)
- COL23A1 (collagen type XXIII alpha 1 chain)
- MTRNR2L1 (MT-RNR2 like 1 (pseudogene))
- CCDC200 (coiled-coil domain containing 200)
- LOC102724652 (crystallin alpha A2)
- CRYAA (crystallin alpha A)
- FRG2C (FSHD region gene 2 family member C)
- TEX19 (testis expressed 19)
- CYP4F11 (cytochrome P450 family 4 subfamily F member 11)
- DUX4 (double homeobox 4)
- CABP1 (calcium binding protein 1)
- VWA7 (von Willebrand factor A domain containing 7)
- USP17L22 (ubiquitin specific peptidase 17 like family member 22)
- USP17L20 (ubiquitin specific peptidase 17 like family member 20)
- RNF34 (ring finger protein 34)
- ARPC1B (actin related protein 2/3 complex subunit 1B)
- FRG2 (FSHD region gene 2)
- FCMR (Fc mu receptor)
- CNOT3 (CCR4-NOT transcription complex subunit 3)
- NPDC1 (neural proliferation, differentiation and control 1)
- ENTPD2 (ectonucleoside triphosphate diphosphohydrolase 2)
- COXFA4L2 (cytochrome c oxidase hypoxia associated subunit FA4L2)
- PFN3 (profilin 3)
- YBX3 (Y-box binding protein 3)
- PLEKHA3 (pleckstrin homology domain containing A3)
- NDUFS7 (NADH:ubiquinone oxidoreductase core subunit S7)
- CASC3 (CASC3 exon junction complex subunit)
- TLCD5 (TLC domain containing 5)
- LRFN3 (leucine rich repeat and fibronectin type III domain containing 3)
- IFI44L (interferon induced protein 44 like)
- STAT6 (signal transducer and activator of transcription 6)
- SLC7A2 (solute carrier family 7 member 2)
- PLEC (plectin)
- PARP10 (poly(ADP-ribose) polymerase family member 10)
- ATXN7L2 (ataxin 7 like 2)
- RNF113A (ring finger protein 113A)
- NDUFA1 (NADH:ubiquinone oxidoreductase subunit A1)
- GPR137 (G protein-coupled receptor 137)
- SPRING1 (SREBF pathway regulator in golgi 1)
- RNFT2 (ring finger protein, transmembrane 2)
- ARFGEF2 (ARF guanine nucleotide exchange factor 2)
- CADM4 (cell adhesion molecule 4)
- ZFP36 (ZFP36 zinc finger CCCH-type)
- PLEKHG2 (pleckstrin homology and RhoGEF domain containing G2)
- POLR2J2 (RNA polymerase II subunit J2)
- POLR2J3 (RNA polymerase II subunit J3)
- SLC6A6 (solute carrier family 6 member 6)
- ZNF471 (zinc finger protein 471)

Factor: ZNF491 (zinc finger protein 491)
